Organism: Homo sapiens
Source: miEAA, NPInter mature

microRNAs (1):
hsa-miR-129-5p

microRNA set: NONHSAG050993
